# negative regulation of type II interferon production

Organism: Sus scrofa
Source: Gene Ontology annotations
Aspect: biological process
Evidence codes: IBA biological aspect of ancestor; IEA electronic annotation

Any process that stops, prevents, or reduces the frequency, rate, or extent of interferon-gamma production. Interferon-gamma is also known as type II interferon.

Genes annotated directly (1):
- LGALS9 (galectin 9): involved in, IBA

Genes annotated directly: involved in, IEA (11):
SLAMF1, FOXP3, RARA, AXL, CD274, IL33R, LAPTM5, TLR4, HAVCR2, NR1H4, GAS6

Identifier: GO:0032689
Synonyms: down regulation of interferon-gamma production; down-regulation of interferon-gamma production; downregulation of interferon-gamma production; negative regulation of interferon-gamma production
Parent terms: is a negative regulation of cytokine production; is a regulation of type II interferon production
Regulates: negatively regulates type II interferon production
